GO term: sulfate ion homeostasis
Species: Sus scrofa
Database: Gene Ontology annotations
Description: Any process involved in the maintenance of an internal steady state of sulfate ions within an organism or cell.
Identifier: GO:0055063
Synonyms: sulfate homeostasis; sulphate ion homeostasis
Parent terms: is a inorganic ion homeostasis
Aspect: biological process
Evidence codes: IEA electronic annotation

Genes annotated directly (1):
- GLRX5 (glutaredoxin 5): involved in, IEA
